Transcription factor: ZNF436 (zinc finger protein 436)
Species: Homo sapiens
Database: ChEA3 tissue library, adipose
Content: genes co-expressed with the factor in samples of this tissue

Co-expressed genes (300):
CASP7, ZYG11B, DCTN4, HADHA, TMX2P1, SLC39A9, ATR, TMEM135, AFG3L2, CACUL1, GATC, FAR2, UBE4A, FASTKD5, DIXDC1, ALG9, HADHB, DDIT4L, YARS2, FCRLA, PCK1, MOGAT1, SLC9A6, MRPS30, ZNF132,
PRORP, TOMM70, ZNF17, STYX, FBXO8, AASDH, BBOX1, IBTK, POLR2B, LRBA, GPR180, ARFGEF2, XPNPEP1, MTRNR2L4, TRHDE, NCOA4, TMED5, GBE1, LRRN4CL, TCAIM, AP3B2, PEX19, ACSF2, FASTKD2, PTCD3,
ATMIN, UQCC1, NDUFS1, GNE, UHMK1, SELENOI, UNC13B, KRT79, CCNG1, CYP51A1, ACAD8, MRPL30, QRSL1, LETM1, CHP1, HAVCR1, ACAA2, POLR1E, ANKDD1B, SYDE2, RP11-557J10.3, OSBPL11, FBXO28, NR1H3, ATP6V1A,
AMBRA1, LGALS12, NECAP1, LZIC, CHCHD7, ERCC8, ALAS1, GAS2L3, AL356053.1, MIEF1, VMA21, MRPL19, ABCA1, MIB1, ETFA, GLRX2, RBMXL1, FERRY3, PDHX, GXYLT2, STARD7, SLC25A52, ARMC8, PDE1B, INTS2,
DLAT, LNPK, OMA1, PANK1, CCDC126, ETFDH, WDR3, FCRLB, PDSS2, MOSPD2, CCNT1, CLMN, ACY1, STEEP1, ZNF485, LONP2, PRKAR2A, MTRNR2L5, ZNF35, COX15, TXLNG, CHIAP2, PCCB, ACOX1, MRPS27,
UQCRFS1P1, NRSN1, AC104772.1, WARS2, GTF3C3, ZNF124, SLC67A2, SCO1, ZNF45, RPL7L1P3, ZNF772, ACER2, INSIG1, SLC25A51, SLC30A6, CLPB, RIMS4, SMU1, PPIHP1, HSD17B4, ZNF280C, ASS1, ZNF189, HSDL2, KIF21A,
SLC25A20, ZNF79, ENOX1, GFPT1, FAM151A, AL513412.1, RP11-613M10.8, ABHD15, LEMD3, USP38, TP53RK, BZW1P2, MKNK2, KLHL18, RAP1GDS1, TRMT10C, ACAT2, CYCSP45, ATL2, G3BP1, PTCD2, SLC19A2, KLHDC8B, FNDC4, BEST1,
FOCAD, DHTKD1, MICU1, SMG8, PLCXD1, GFM1, FBXO22, MRPL44, GEMIN2, ZNF3, KBTBD6, TRMT2B, PTPN13, PANK3, APOC1P1, HSD17B12, PPEF2, SEC23A, RANBP6, LYPLA1, MTMR4, RP11-234B24.6, ACSS2, MARS2, GLUD1,
STARD4, AKAP5, MFAP3, ANKRD13C, ZNF776, TMTC2, PNPO, ARL6IP1, TEFM, DNAH14, NSDHL, PKD2L1, CMYA5, OR52K3P, VANGL1, HECTD1, HOXB6, ZBTB5, NBAS, TMX2, DUSP10, VILL, ABHD10, NUP133, BAG5,
RMND1, MRPS16, FASTKD1, MSMO1, IDI1, RP11-500M8.7, MCUB, TRIM35, AKAP10, CRCP, HOMEZ, COQ2, PIGN, TNPO3, SLC25A13, RHOT1, CPT2, GAS2L2, GRPEL1, COX18, RP11-111H13.1, RXRG, STAR, AOC2, ACSL4,
TMLHE, ATP5PB, APPBP2, AGK, GUF1, MAGT1, ANAPC1, OXSM, CITED1, MKRN2, LARS2, ACAP2, CSTF2T, LETM1P2, INTS4, ATP11B, PPP1R3D, LPCAT3, RBBP9, ZNF106, RANBP17, DMXL1, KIAA1586, C19orf12, SPRTN,
XPO4, EBP, KYAT3, TMT1A, TBC1D16, FRMD8, LMBRD2, RRN3, CAMSAP1, PDE3B, KLHL10, RP11-777F6.3, RP11-278L15.6, NUDT19, SCAMP5, SSTR3, NUDT4B, NUDT4P2, PPM1D, COX10, TM7SF3, CKMT2, ZNF252P, RETREG3, RP11-466F5.3
